Disease: primary ciliary dyskinesia 39
Species: Rattus norvegicus
Database: Rat Genome Database disease ontology annotations
Description: A primary ciliary dyskinesia characterized by ciliary kinetic defects in some patients, chronic sinopulmonary infections beginning soon after birth and laterality defects in about half of patients that has material basis in homozygous or compound heterozygous mutation in the LRRC56 gene on chromosome 11p15.5.
Identifier: DOID:0111854
Synonyms: CILD39; LRRC56-related condition; primary ciliary dyskinesia 39 with or without situs inversus
Parent terms: is a autosomal recessive disease; is a primary ciliary dyskinesia
Evidence codes: ISO sequence orthology; ISS sequence or structural similarity

Genes annotated directly (1):
- Lrrc56 (leucine rich repeat containing 56): ISO from OMIM; ISO from ClinVar PMID:17576681; ISO from ClinVar PMID:25741868; 1 more
